Phenotype: symblepharon
Species: Mus musculus
Database: Mouse Genome Informatics, Mammalian Phenotype annotations of single-gene genotypes
Description: partial or complete adhesion of the palpebral conjunctiva of the eyelid to the bulbar conjunctiva of the eyeball
Identifier: MP:0013393
Synonyms: atretoblepharia; palpebral-bulbar adhesion
Parent terms: is a abnormal palpebral conjunctiva morphology; is a abnormal bulbar conjunctiva morphology

Genes whose perturbation gives this phenotype (1):
- Spns2 (SPNS lysolipid transporter 2, sphingosine-1-phosphate): Spns2<tm1.2Nmoc>/Spns2<tm1.2Nmoc> PMID:22406534
